Organism: Homo sapiens
Source: Human Reference Atlas ASCT+B tables
Organ: small intestine

Protein markers (3):
CD34 PECAM1 CD36

Cell type: endoethlial, small intestine
Located in: submucosa
